Transcription factor: ID2 (inhibitor of DNA binding 2)
Species: Homo sapiens
Database: TransmiR v3, ChIP-seq

Level 2: binding at a promoter supported by high-throughput data (2):
hsa-mir-4461 hsa-mir-4485
